microRNA set: Lining cell
Species: Homo sapiens
Database: miEAA, Published cell specific mature

microRNAs (4):
- hsa-miR-497-5p
- hsa-miR-6889-3p
- hsa-miR-6788-3p
- hsa-miR-450b-5p
